ketogenesis
Homo sapiens, HumanCyc, Enrichment Map gene sets

Identifier: REACT_1464.NULL

Genes (5):
ACAT1, BDH1, BDH2, HMGCL, HMGCS2
